# spectrin

Organism: Homo sapiens
Source: Harmonizome dataset GO Cellular Component Annotations 2015
Set type: cellular component

Membrane associated dimeric protein (240 and 220 kDa) of erythrocytes. Forms a complex with ankyrin, actin and probably other components of the membrane cytoskeleton, so that there is a mesh of proteins underlying the plasma membrane, potentially restricting the lateral mobility of integral proteins. (Gene Ontology, GO_0008091)

Genes (9):
EPB41, EPB41L2, SPTA1, SPTAN1, SPTB, SPTBN1, SPTBN2, SPTBN4, SPTBN5

Link: http://amigo.geneontology.org/amigo/term/GO:0008091
